Gene list: thyroid-stimulating hormone excess
Species: Homo sapiens
Database: Harmonizome dataset HPO Gene-Disease Associations
Description: Overproduction of thyroid-stimulating hormone (TSH) by the anterior pituitary gland. (Human Phenotype Ontology, HP_0002925)
Link: http://compbio.charite.de/hpoweb/showterm?id=HP:0002925
Set type: phenotype
Association: gene-phenotype associations by mapping disease genes to disease phenotypes
Measurement: association by data aggregation

Genes (8):
DCAF17, NKX2-1, PAX8, SECISBP2, SLC16A2, SMARCAL1, THRB, TSHR
